Organism: Homo sapiens
Source: Enrichr library Rare Diseases AutoRIF ARCHS4 Predictions
Set type: genes associated with a disease
Resource: https://amp.pharm.mssm.edu/geneshot/

Genes (200):
FCGBP, ELMO3, RAI1, NHSL3, MLEC, SRCAP, GIPC1, KDM5C, ANAPC2, RRBP1, NCOR2, ACTN4, NFE2L1, CAMSAP3, RTKN, CDC42BPB, MGAT4B, CENPB, LGALS3BP, PLCB3, ARF3, BLTP2, ATN1, SELENON, CDC42BPG,
DVL3, NUCB1, MYO1D, SUPT6H, GAA, ANKRD52, GANAB, TJP2, CLUH, JUP, ZNF664, CGN, CMTM4, CD81, TAOK2, CNOT12, CTNNA1, TMEM63B, CYFIP1, JAG2, SLC27A4, CDC42EP1, GCN1, CDK16, OGDH,
GRINA, PLEKHM2, PTPRF, RUSF1, AGAP3, POR, LRP5, ESRRA, ERF, MYO5B, ATP2A2, AP3D1, DDR1, GTF3C1, ATRN, ARHGEF10L, NELFB, KIAA1671, FOXP4, PPP1R16A, ARHGAP35, KHSRP, MROH1, DAG1, SCRIB,
CLPTM1, CDK18, DNM2, GAK, CLCN7, ADCY6, FBXL19, AKAP1, ARHGEF11, EPS8L2, PKP3, HR, SREBF2, SDF4, INTS1, GIT1, PTBP1, LSR, NPLOC4, CPSF1, BSG, SCAF1, AP1B1, NOP9, MYORG,
CIC, PRKCSH, CTNND1, HDLBP, LAD1, PRRC2B, NOMO1, CHERP, ERBB3, TRAF7, PLXNB1, MMP15, USP5, ACVR1B, APH1A, SMG5, CARM1, PHRF1, INPPL1, COBL, MICAL3, KIFC3, TPCN1, ARHGEF16, NACC1,
SH3GLB2, MOGS, ATP1A1, PCYT2, MTSS2, ADIPOR2, PDXK, PRRC2A, MINK1, ST14, BAG6, MYH14, SLC9A1, DVL1, PTPA, SEC16A, KIF1C, TMEM54, DOT1L, PCNX3, DDB1, CHMP4B, PRPF19, SLC25A23, ZC3H7B,
SLC4A2, NUMA1, RPTOR, PPARD, VARS1, ZNF768, MFN2, SLC39A7, KDELR1, INF2, SLC25A10, ADAM15, SENP3, PRR12, UPF1, ARHGAP39, LONP1, GNA11, TBC1D9B, PLXNB2, MYO1C, DAB2IP, RANGAP1, TRIM28, AKT1,
MEGF8, SBF1, ZDHHC5, ARFGAP1, SORBS3, SACK1H, NECTIN2, AGPAT3, DLST, BCAR1, SYMPK, U2AF2, KIAA2013, STRN4, VAV2, PTPN23, GBF1, EIF4G1, EPN1, BTBD2, CEP170B, NEURL4, NDST1, AKT1S1, CAPN1

Gene set: Familial deafness
